Organism: Homo sapiens
Source: ChEA3 tissue library, endocrine glands
Content: genes co-expressed with the factor in samples of this tissue

Co-expressed genes (300):
FBLN2, MEOX2, DPT, SCARA5, PI16, KLF9, EPHA3, CFH, CTSK, APOL3, LRIG1, SFRP4, MFAP4, VWF, SETBP1, PECAM1, EBF1, MEDAG, SPARCL1, DEPP1, ECM2, CP, C1S, ERG, MEGF6,
GIMAP6, CDH5, SVEP1, LOC100421166, FAT4, LPAR1, APOD, GSN, CLDN5, CD93, GAS1, FZD4, COL6A3, ABCA10, ITM2A, LIFR, PRKCH, SERPINF1, MYH11, PDE7A, FGL2, CILP, C1QTNF7, PODXL, CCR7,
HERC1, PDGFRB, SH3TC1, CLEC10A, ABCA6, ASPN, HMCN1, SASH1, PELI2, MED13L, ARHGAP31, IGF1, MEOX1, SYNPO2, CELF2, GIMAP8, PDE4D, NFIB, GLUL, KDM7A, RFTN1, ACSL1, HLA-E, SESN3, ICOS,
PTPRC, GSC, NFIA, PTGDR, EBF2, IKZF1, TFCP2L1, RELL1, ITPKB, GASK1A, APOLD1, SULF2, COL14A1, SULF1, STARD13, C1R, TCF4, IL16, CALCRL, IRAK3, PTPRB, LAMA2, PNRC1, KLF13, CTLA4,
ADGRA2, PDLIM3, SNRK, CMAHP, FBN1, ARID1B, DCN, IFNGR1, LTBP2, ZNF831, CXCR6, FOXO3, ITGA4, LTF, PIK3R1, XG, ATP2A3, MAML2, ABCA9, IL10RA, PLSCR4, MAB21L2, TAGAP, ZBTB16, ADD3,
ABCC9, MYCBP2, AEBP1, STAP1, AMOTL1, CYTIP, IP6K3, MYO9A, ADGRD1, CPXM2, P2RY10, SOX10, ANK2, H1-3, SEMA3G, CSF2RB, DOCK11, H4C5, SFRP2, PPARGC1A, TBC1D8, SNED1, TIMP3, THBS2, PREX2,
ANGPTL7, SLFN11, CYBRD1, PODN, ACKR1, APOL4, SH3PXD2A, SORL1, CLMN, TRAT1, C1QTNF3, SH2D1A, RAPH1, PLA2R1, OXNAD1, FXYD1, ZFYVE9, RALGAPA2, SOX5, ATXN1, NRSN1, SYNE2, CFLAR, IGSF10, ABLIM1,
RBL2, NAPSB, MON2, PAIP2B, AQP1, TACC1, TMTC2, CCR2, DOCK2, LNPEP, AKAP13, RABGAP1L, PLN, FBXL3, SETX, COL5A2, KLC1, ARAP2, MMRN2, SAMSN1, WDR72, GPR174, VPS13D, BLTP1, FLT1,
KERA, TNFSF8, CARINH, PIK3R3, KCNT2, TRMT9B, KLRB1, FCRL5, ELN, ADGRL2, H3C11, HLA-DQA1, HECTD1, AC004076.9, BIRC6, CFTR, ETV6, CCSER1, HLA-DRB4, DIPK2B, JAK2, BCL2L11, HIPK3, OLFML2B, CYTH1,
LRP1B, LRP1, SIT1, LRCH1, CAPN6, BCL2, CCDC85A, SLC20A2, COL1A2, TPSAB1, SLC1A1, HECTD4, TLN2, FCGR2C, KDR, FRY, NOTCH1, PPP4R3B, SNRPGP18, AOAH, KRT17P8, FABP4, TOMM20P2, DMXL1, ARID5A,
TEK, FNBP1, MYOC, ZNF804B, EPB41, H4C13, SVIL, EPB41L5, XBP1, MGP, MPEG1, ELF2, SUN2, ITPRID1, DCHS1, CPA3, MFAP5, CDK13, H2AC19, RP11-124L9.2, RELN, CLN5, PMP22, ESYT2, PTPRQ,
ASB2, KLF2, PKHD1L1, LRRC18, TMEM14EP, RP11-712B9.6, CAPNS2, THADA, CDON, SAMHD1, MAP3K8, SPECC1L, APOBEC2, PCK1, TGFB3, DOCK1, RARB, RAG2, TIGIT, ACTA2, VPS13C, FSTL1, NEBL, RAPGEF2, STON2

Transcription factor: PRRX1 (paired related homeobox 1)
